# positive regulation of immunological synapse formation

Organism: Macaca mulatta
Source: Gene Ontology annotations
Aspect: biological process
Evidence codes: IEA electronic annotation

Any process that activates or increases the frequency, rate or extent of immunological synapse formation.

Genes annotated directly (1):
- CCR7 (C-C motif chemokine receptor 7): involved in, IEA

Identifier: GO:2000522
Synonyms: positive regulation of formation of immunological synapse
Parent terms: is a positive regulation of cellular process; is a regulation of immunological synapse formation
Regulates: positively regulates immunological synapse formation
